GO term: post-translational protein modification
Species: Danio rerio
Database: Gene Ontology annotations
Description: The process of covalently altering one or more amino acids in a protein after the protein has been completely translated and released from the ribosome.
Identifier: GO:0043687
Synonyms: post-translational amino acid modification; post-translational modification; posttranslational amino acid modification; posttranslational modification; posttranslational protein modification; PTM
Parent terms: is a protein modification process
Child terms with annotated genes: protein auto-ADP-ribosylation (5); protein modification by small protein conjugation or removal (387)
Aspect: biological process
Further genes annotated only to more specific terms: 390
Evidence codes: IBA biological aspect of ancestor; IDA direct assay; IEA electronic annotation; ISS sequence or structural similarity

Genes annotated directly (8):
- aurkb (aurora kinase B): involved in, ISS
- sumf1 (sulfatase modifying factor 1): involved in, IEA
- stt3b (STT3 oligosaccharyltransferase complex catalytic subunit B): involved in, IBA
- sirt2 (sirtuin 2 (silent mating type information regulation 2, homolog) 2 (S. cerevisiae)): involved in, IEA
- usp34 (ubiquitin specific peptidase 34): involved in, IEA
- baz1b (bromodomain adjacent to zinc finger domain, 1B): involved in, ISS
- tpst1 (tyrosylprotein sulfotransferase 1): involved in, ISS
- cdk10 (cyclin dependent kinase 10): acts upstream of or within, IDA PMID:23902762
